Organism: Homo sapiens
Source: CellMarker 2.0
Tissue: Kidney
Condition: Recurrent renal cell carcinoma

Marker genes (2):
- GPX3 (glutathione peroxidase 3): experiment (PMID 35121646)
- ALDOB (aldolase, fructose-bisphosphate B): experiment (PMID 35121646)

Cell type: Proximal tubule cell, Kidney, Recurrent renal cell carcinoma
Cell Ontology: CL:1000839
Papers: Single-cell transcriptomics reveals a low CD27 T cell infiltrating state mediated by fibroblasts in recurrent renal cell carcinoma +. Journal for immunotherapy of cancer 2022 (PMID 35121646)
